Organism: Gallus gallus
Source: Gene Ontology annotations
Aspect: biological process
Evidence codes: IBA biological aspect of ancestor; IEA electronic annotation

Genes annotated directly (3):
- STBD1 (starch binding domain 1): involved in, IBA; IEA
- GABARAPL1 (GABA type A receptor associated protein like 1): involved in, IEA
- GAA (alpha glucosidase): involved in, IEA

Genes annotated directly: involved in, IBA (5):
- ATG2A (autophagy related 2A)
- ATG3 (autophagy related 3)
- RB1CC1 (RB1 inducible coiled-coil 1)
- WDR45B (WD repeat domain 45B)
- WIPI2 (WD repeat domain, phosphoinositide interacting 2)

GO term: glycophagy
The selective degradation of glycogen by macroautophagy.
Identifier: GO:0061723
Parent terms: is a glycogen catabolic process; is a macroautophagy
